Organism: Homo sapiens
Source: Enrichr library DisGeNET
Set type: genes associated with a disease
Resource: https://www.disgenet.org

Genes (16):
- TRPV4 (transient receptor potential cation channel subfamily V member 4)
- SLC26A2 (solute carrier family 26 member 2)
- GNPTAB (N-acetylglucosamine-1-phosphate transferase subunits alpha and beta)
- CANT1 (calcium activated nucleotidase 1)
- FLNB (filamin B)
- GPX4 (glutathione peroxidase 4)
- IFT52 (intraflagellar transport 52)
- MATN3 (matrilin 3)
- INPPL1 (inositol polyphosphate phosphatase like 1)
- NANS (N-acetylneuraminate synthase)
- BGN (biglycan)
- CEP120 (centrosomal protein 120)
- CHD4 (chromodomain helicase DNA binding protein 4)
- DYM (dymeclin)
- COL2A1 (collagen type II alpha 1 chain)
- SLC35D1 (solute carrier family 35 member D1)

Gene set: Flat acetabular roof
